Organism: Danio rerio
Source: Alliance of Genome Resources disease annotations
Evidence codes: IEA electronic annotation

Associated genes (1):
- bbs2 (Bardet-Biedl syndrome 2): implicated via orthology, IEA based on BBS2 (Hsa)

Disease: retinitis pigmentosa 74
A retinitis pigmentosa that has material basis in mutation in the BBS2 gene on chromosome 16q13.
Identifier: DOID:0110401
Synonyms: RP74
Parent terms: is a autosomal recessive disease; is a retinitis pigmentosa
